Moyamoya Disease
Homo sapiens, Enrichr library GeDiPNet 2023

Set type: genes associated with a disease
Resource: http://gedipnet.bicnirrh.res.in/

Genes (38):
- HTRA1 (HtrA serine peptidase 1)
- RPTOR (regulatory associated protein of MTOR complex 1)
- ATP7A (ATPase copper transporting alpha)
- HLA-B (major histocompatibility complex, class I, B)
- SMPDL3B (sphingomyelin phosphodiesterase acid like 3B)
- CARD14 (caspase recruitment domain family member 14)
- MYMY1 (moyamoya disease 1)
- MYMY3 (moyamoya disease 3)
- PLOD1 (procollagen-lysine,2-oxoglutarate 5-dioxygenase 1)
- ACTA2 (actin alpha 2, smooth muscle)
- BRCC3 (BRCA1/BRCA2-containing complex subunit 3)
- RNF213 (ring finger protein 213)
- STAMBPL1 (STAM binding protein like 1)
- PCNT (pericentrin)
- DOCK9 (dedicator of cytokinesis 9)
- GLA (galactosidase alpha)
- ABCC6 (ATP binding cassette subfamily C member 6)
- MTHFR (methylenetetrahydrofolate reductase)
- HLA-DQB1 (major histocompatibility complex, class II, DQ beta 1)
- NF1 (neurofibromin 1)
- FBXO25 (F-box protein 25)
- MYRF (myelin regulatory factor)
- SLC2A10 (solute carrier family 2 member 10)
- RAPGEF4 (Rap guanine nucleotide exchange factor 4)
- NLN (neurolysin)
- CFDP1 (chromatin remodeling protein CFDP1)
- SBF2 (SET binding factor 2)
- RNF213-AS1 (RNF213 antisense RNA 1)
- JAG1 (jagged canonical Notch ligand 1)
- ELN (elastin)
- ACTA2-AS1 (ACTA2 antisense RNA 1)
- HLA-DRB1 (major histocompatibility complex, class II, DR beta 1)
- MAGI2 (membrane associated guanylate kinase, WW and PDZ domain containing 2)
- TSC22D2 (TSC22 domain family member 2)
- LRP1 (LDL receptor related protein 1)
- JAZF1 (JAZF zinc finger 1)
- SAMHD1 (SAM and HD domain containing deoxynucleoside triphosphate triphosphohydrolase 1)
- TCN2 (transcobalamin 2)
